synaptobrevin 2-SNAP-25-syntaxin-1a-complexin I complex (GO:0070032)
Rattus norvegicus, miEAA, GO Annotations indirect mature

microRNAs (8):
- rno-miR-128-3p
- rno-miR-146a-5p
- rno-miR-24-3p
- rno-miR-298-5p
- rno-miR-29a-3p
- rno-miR-29b-3p
- rno-miR-29c-3p
- rno-miR-497-5p
